Disease: familial nephrotic syndrome
Species: Mus musculus
Database: Alliance of Genome Resources disease annotations
Description: A nephrotic syndrome that has material basis in genetic mutations.
Identifier: DOID:2590
Synonyms: CNF; congenital nephrosis; congenital nephrotic syndrome; genetic nephrotic syndrome; hereditary nephrotic syndrome; hereditary nephrotic syndromes
Parent terms: is a monogenic disease; is a nephrotic syndrome
Child terms with annotated genes: nephrotic syndrome type 26 (1); nephrotic syndrome type 24 (1); nephrotic syndrome type 20 (4); RENI syndrome (1); nephrotic syndrome type 15 (1); nephrotic syndrome type 16 (1); nephrotic syndrome type 2 (6); nephrotic syndrome type 13 (1); nephrotic syndrome type 3 (1); nephrotic syndrome type 4 (1); nephrotic syndrome type 6 (1); nephrotic syndrome type 11 (1); nephrotic syndrome type 10 (1); nephrotic syndrome type 12 (1); nephrotic syndrome type 7 (1); nephrotic syndrome type 8 (1); nephrotic syndrome type 1 (2); nephrotic syndrome type 9 (2); nephrotic syndrome type 17 (1); nephrotic syndrome type 18 (1); nephrotic syndrome type 19 (1); nephrotic syndrome type 23 (1); nephrotic syndrome type 21 (1); nephrotic syndrome type 22 (1); Congenital Nephrotic Syndrome with or without Ocular Abnormalities (1)
Evidence codes: IEA electronic annotation

Associated genes (2):
- Kat2a (K(lysine) acetyltransferase 2A): implicated via orthology, IEA based on Gcn5 (Dme)
- Kat2b (K(lysine) acetyltransferase 2B): implicated via orthology, IEA based on Gcn5 (Dme)

Further genes annotated to more specific terms (34):
- Anxa5 (annexin A5)
- Arhgdia (Rho GDP dissociation inhibitor alpha)
- Avil (advillin)
- Ccl11 (C-C motif chemokine ligand 11)
- Coq8a (coenzyme Q8A)
- Coq8b (coenzyme Q8B)
- Daam2 (dishevelled associated activator of morphogenesis 2)
- Dgke (diacylglycerol kinase, epsilon)
- Emp2 (epithelial membrane protein 2)
- Kank2 (KN motif and ankyrin repeat domains 2)
- Kirrel1 (kirre like nephrin family adhesion molecule 1)
- Lama5 (laminin, alpha 5)
- Lamb2 (laminin, beta 2)
- Magi2 (membrane associated guanylate kinase, WW and PDZ domain containing 2)
- Nos1ap (nitric oxide synthase 1 (neuronal) adaptor protein)
- Nphs1 (nephrosis 1, nephrin)
- Nphs2 (nephrosis 2, podocin)
- Nr3c1 (nuclear receptor subfamily 3, group C, member 1)
- Nup107 (nucleoporin 107)
- Nup133 (nucleoporin 133)
- Nup160 (nucleoporin 160)
- Nup205 (nucleoporin 205)
- Nup85 (nucleoporin 85)
- Nup93 (nucleoporin 93)
- Pla2g7 (phospholipase A2, group VII (platelet-activating factor acetylhydrolase, plasma))
- Plce1 (phospholipase C, epsilon 1)
- Ptpro (protein tyrosine phosphatase receptor type O)
- Sgpl1 (sphingosine phosphate lyase 1)
- Tbc1d8 (TBC1 domain family, member 8)
- Tbc1d8b (TBC1 domain family, member 8B)
- Tbc1d9 (TBC1 domain family, member 9)
- Tbc1d9b (TBC1 domain family, member 9B)
- Trpc6 (transient receptor potential cation channel, subfamily C, member 6)
- Wt1 (WT1 transcription factor)
